# peptide metabolic process

Organism: Mus musculus
Source: Gene Ontology annotations
Aspect: biological process
Evidence codes: IBA biological aspect of ancestor; IDA direct assay; IEA electronic annotation; ISO sequence orthology; ISS sequence or structural similarity; TAS traceable author statement

The chemical reactions and pathways involving peptides, compounds of two or more amino acids where the alpha carboxyl group of one is bound to the alpha amino group of another.

Genes annotated directly (7):
- Abcb9 (ATP-binding cassette, sub-family B member 9): involved in, ISS; IEA; ISO
- Cpe (carboxypeptidase E): involved in, IBA; ISO
- Ace (angiotensin I converting enzyme): involved in, ISO
- Mme (membrane metallo endopeptidase): involved in, ISS; ISO; IEA
- Thop1 (thimet oligopeptidase 1): acts upstream of or within, IDA PMID:10969067 | involved in, IEA
- Ggt1 (gamma-glutamyltransferase 1): involved in, IEA
- Pam (peptidylglycine alpha-amidating monooxygenase): acts upstream of or within, TAS PMID:10219055 | involved in, IEA; ISO

Genes annotated directly: involved in, IBA (4):
- Cpz (carboxypeptidase Z)
- Cpm (carboxypeptidase M)
- Cpd (carboxypeptidase D)
- Cpn1 (carboxypeptidase N, polypeptide 1)

Shown not to apply (1):
- Aebp1 (AE binding protein 1): involved in, IBA

Further genes annotated to more specific terms (44):
- Aasdh (aminoadipate-semialdehyde dehydrogenase)
- Adamts13 (ADAM metallopeptidase with thrombospondin type 1 motif 13)
- Anpep (alanyl aminopeptidase, membrane)
- Bdh2 (3-hydroxybutyrate dehydrogenase, type 2)
- Bloc1s6 (biogenesis of lysosomal organelles complex-1, subunit 6, pallidin)
- Cndp2 (CNDP dipeptidase 2)
- Cpa4 (carboxypeptidase A4)
- Cpq (carboxypeptidase Q)
- Cryaa (crystallin, alpha A)
- Ctsh (cathepsin H)
- Dmd (dystrophin, muscular dystrophy)
- Ece1 (endothelin converting enzyme 1)
- Elane (elastase, neutrophil expressed)
- Enpep (glutamyl aminopeptidase)
- Erap1 (endoplasmic reticulum aminopeptidase 1)
- Fam3d (FAM3 metabolism regulating signaling molecule D)
- Furin (furin, paired basic amino acid cleaving enzyme)
- Gclc (glutamate-cysteine ligase, catalytic subunit)
- Gclm (glutamate-cysteine ligase, modifier subunit)
- Gss (glutathione synthetase)
- Hagh (hydroxyacyl glutathione hydrolase)
- Ide (insulin degrading enzyme)
- Klk1b1 (kallikrein 1-related peptidase b1)
- Klk5 (kallikrein related-peptidase 5)
- Klk7 (kallikrein related-peptidase 7 (chymotryptic, stratum corneum))
- Lancl1 (LanC (bacterial lantibiotic synthetase component C)-like 1)
- Lancl2 (LanC (bacterial lantibiotic synthetase component C)-like 2)
- Lancl3 (LanC lantibiotic synthetase component C-like 3 (bacterial))
- Lgals4 (lectin, galactose binding, soluble 4)
- Lgals6 (lectin, galactose binding, soluble 6)
- Lnpep (leucyl/cystinyl aminopeptidase)
- Lta4h (leukotriene A4 hydrolase)
- Mgst2 (microsomal glutathione S-transferase 2)
- Mmp7 (matrix metallopeptidase 7)
- Naaladl1 (N-acetylated alpha-linked acidic dipeptidase-like 1)
- Nln (neurolysin (metallopeptidase M3 family))
- Npepps (aminopeptidase puromycin sensitive)
- Pcsk1 (proprotein convertase subtilisin/kexin type 1)
- Pcsk5 (proprotein convertase subtilisin/kexin type 5)
- Slc1a1 (solute carrier family 1 (neuronal/epithelial high affinity glutamate transporter, system Xag), member 1)
- Slc1a2 (solute carrier family 1 (glial high affinity glutamate transporter), member 2)
- Tapbp (TAP binding protein)
- Tpp1 (tripeptidyl peptidase I)
- Trhde (TRH-degrading enzyme)

Identifier: GO:0006518
Synonyms: peptide metabolism
Parent terms: is a metabolic process
Child terms with annotated genes: peptide modification (5); peptide biosynthetic process (25); peptide catabolic process (20); peptide stabilization (1)
